# immunodeficiency 71

Organism: Homo sapiens
Source: Alliance of Genome Resources disease annotations
Evidence codes: IAGP association of genotype and phenotype

A combined immunodeficiency characterized by thrombocytopenia, impaired neutrophil and T-cell chemotaxis, impaired T-cell activation, and onset in infancy or early childhood of recurrent infections and inflammatory features that has material basis in homozygous or compound heterozygous mutation in the ARPC1B gene on chromosome 7q22.1.

Associated genes (1):
- ARPC1B (actin related protein 2/3 complex subunit 1B): implicated, IAGP

Identifier: DOID:0112004
Synonyms: ARPC1B-RELATED CONDITION; IMD71; immunodeficiency-71 with inflammatory disease and congenital thrombocytopenia; platelet abnormalities with eosinophilia and immune-mediated inflammatory disease; PLTEID
Parent terms: is a autosomal recessive disease; is a combined immunodeficiency; is a blood platelet disease; is a Eosinophilia; is a Inflammation
